Relations of Homo sapiens PPAN-P2RY11 in curated interaction databases, through Pathway Commons

PPAN-P2RY11 interacts with TRIM25 (BioGRID) [PMID 29117863].